Compound: PD139438
Species: Homo sapiens
Database: Probes & Drugs

Targets (4):
- FAAH (fatty acid amide hydrolase): covalent; biochemical pActivity 7.94
- MGLL (monoglyceride lipase): cellular pActivity 6.6
- TRPA1 (transient receptor potential cation channel subfamily A member 1): cellular pActivity 4.04
- TRPV1 (transient receptor potential cation channel subfamily V member 1): cellular pActivity 5.04
